positive regulation of Wnt protein secretion
Drosophila melanogaster, Gene Ontology annotations

Any process that activates or increases the frequency, rate or extent of the controlled release of a Wnt protein from a cell.

Identifier: GO:0061357
Parent terms: is a positive regulation of cell communication; is a positive regulation of signaling; is a positive regulation of protein secretion; is a regulation of Wnt protein secretion
Regulates: positively regulates Wnt protein secretion
Aspect: biological process
Evidence codes: IBA biological aspect of ancestor; IMP mutant phenotype

Genes annotated directly (7):
- CG13409 (uncharacterized protein): involved in, IBA
- dor (deep orange): involved in, IMP PMID:24821423
- Hrs (Hepatocyte growth factor regulated tyrosine kinase substrate): involved in, IMP PMID:24821423
- mop (myopic): involved in, IMP PMID:24821423
- sona (sol narae): involved in, IMP PMID:27535473
- Vps35 (Vacuolar protein sorting 35): involved in, IMP (part of positive regulation of Wnt signaling pathway; has input wg) PMID:18160348; IMP PMID:18193037
- wls (wntless): involved in, IMP (part of positive regulation of Wnt signaling pathway) PMID:16678096

Shown not to apply (2):
- Snx1 (Sorting nexin 1): involved in, IMP PMID:22041890
- Snx6 (Sorting nexin 6): involved in, IMP PMID:22041890
